cardiac muscle cell development
Danio rerio, FishEnrichr library Phenotype GeneRIF Predicted zscore

Set type: genes predicted for the term from their co-expression with genes already linked to it

Genes (90):
- actc2 (actin, alpha, cardiac muscle 2)
- ajuba (ajuba LIM protein)
- akt2 (AKT serine/threonine kinase 2)
- amotl2a (angiomotin like 2a)
- bmp10 (bone morphogenetic protein 10)
- boc (BOC cell adhesion associated, oncogene regulated)
- cav1 (caveolin 1)
- cav3 (caveolin 3)
- cdh2 (cadherin 2, type 1, N-cadherin (neuronal))
- cdon (cell adhesion associated, oncogene regulated)
- cemip2 (cell migration inducing hyaluronidase 2)
- cmlc1 (cardiac myosin light chain-1)
- col18a1a (collagen type XVIII alpha 1 chain a)
- col4a5 (collagen type IV alpha 5 chain)
- col4a6 (collagen, type IV, alpha 6)
- creb3l2 (cAMP responsive element binding protein 3 like 2)
- cxcl12b (C-X-C motif chemokine ligand 12b)
- dtnba (dystrobrevin, beta a)
- dusp6 (dual specificity phosphatase 6)
- ephb4b (eph receptor B4b)
- fbn3 (fibrillin 3)
- fgf3 (fibroblast growth factor 3)
- fgfr2 (fibroblast growth factor receptor 2)
- flncb (filamin C, gamma b (actin binding protein 280))
- foxc1b (forkhead box C1b)
- frem1b (Fras1 related extracellular matrix 1b)
- fzd2 (frizzled class receptor 2)
- gas6 (growth arrest specific 6)
- gata5 (GATA binding protein 5)
- gata6 (GATA binding protein 6)
- gpc4 (glypican 4)
- gpib (glucose-6-phosphate isomerase b)
- hspb11 (heat shock protein, alpha-crystallin-related, b11)
- igf2bp1 (insulin like growth factor 2 mRNA binding protein 1)
- ism1 (isthmin 1)
- itga5 (integrin subunit alpha 5)
- itgb1a (integrin subunit beta 1a)
- jam3b (junctional adhesion molecule 3b)
- kcnh6a (potassium voltage-gated channel subfamily H member 6a)
- krt8 (keratin 8)
- lama5 (laminin subunit alpha 5)
- lamb1a (laminin subunit beta 1a)
- lfng (LFNG O-fucosylpeptide 3-beta-N-acetylglucosaminyltransferase)
- lrrc39 (leucine rich repeat containing 39)
- macf1a (microtubule actin crosslinking factor 1a)
- mcamb (melanoma cell adhesion molecule b)
- mef2ca (myocyte enhancer factor 2ca)
- meis1b (Meis homeobox 1 b)
- msrb3 (methionine sulfoxide reductase B3)
- mustn1b (musculoskeletal, embryonic nuclear protein 1b)
- mvp (major vault protein)
- myh10 (myosin, heavy chain 10, non-muscle)
- mylk3 (myosin light chain kinase 3)
- myo18aa (myosin XVIIIAa)
- myo18ab (myosin XVIIIA b)
- myo1cb (myosin Ic, paralog b)
- notch1b (notch receptor 1b)
- notch3 (notch receptor 3)
- nppa (natriuretic peptide A)
- nppb (natriuretic peptide B)
- ntn2 (netrin 2)
- pdgfra (platelet-derived growth factor receptor, alpha polypeptide)
- pdlim7 (PDZ and LIM domain 7)
- plod1a (procollagen-lysine, 2-oxoglutarate 5-dioxygenase 1a)
- plxnb2a.1 (plexin b2a, tandem duplicate 1)
- popdc2 (popeye domain cAMP effector 2)
- ppp2r3a (protein phosphatase 2, regulatory subunit B'', alpha)
- ptch2 (patched 2)
- rnf207b (ring finger protein 207b)
- rock2a (rho-associated, coiled-coil containing protein kinase 2a)
- slit3 (slit homolog 3 (Drosophila))
- smad1 (SMAD family member 1)
- smo (smoothened, frizzled class receptor)
- smyd1b (SET and MYND domain containing 1b)
- smyhc1 (slow myosin heavy chain 1)
- spry4 (sprouty homolog 4 (Drosophila))
- stac3 (SH3 and cysteine rich domain 3)
- styxl2 (serine/threonine/tyrosine interacting like 2)
- tbx20 (T-box transcription factor 20)
- tgfb3 (transforming growth factor, beta 3)
- tnnt2a (troponin T type 2a (cardiac))
- trim63a (tripartite motif containing 63a)
- unc45b (unc-45 myosin chaperone B)
- vclb (vinculin b)
- vdac2 (voltage-dependent anion channel 2)
- wls (Wnt ligand secretion mediator)
- yap1 (Yes1 associated transcriptional regulator)
- ybx1 (Y box binding protein 1)
- zeb1b (zinc finger E-box binding homeobox 1b)
- znf503 (zinc finger protein 503)
